Gene list: pfkfb2
Organism: Homo sapiens
Source: Harmonizome dataset GeneRIF Biological Term Annotations
Set type: biological term
Association: gene-biological term associations from literature-supported statements describing functions of genes
Measurement: association by literature curation
6-phosphofructo-2-kinase/fructose-2,6-biphosphatase 2. The protein encoded by this gene is involved in both the synthesis and degradation of fructose-2,6-bisphosphate, a regulatory molecule that controls glycolysis in eukaryotes. The encoded protein has a 6-phosphofructo-2-kinase activity that catalyzes the synthesis of fructose-2,6-bisphosphate, and a fructose-2,6-biphosphatase activity that catalyzes the degradation of fructose-2,6-bisphosphate. This protein regulates fructose-2,6-bisphosphate levels in the heart, while a related enzyme encoded by a different gene regulates fructose-2,6-bisphosphate levels in the liver and muscle. This enzyme functions as a homodimer. Two transcript variants encoding two different isoforms have been found for this gene. [provided by RefSeq, Jul 2008] (NCBI Entrez Gene Database, 5208)

Genes (3):
- AKT1 (AKT serine/threonine kinase 1)
- HK2 (hexokinase 2)
- PFKFB2 (6-phosphofructo-2-kinase/fructose-2,6-biphosphatase 2)
